# Abnormal circulating luteinizing hormone concentration

Organism: Homo sapiens
Source: Human Phenotype Ontology gene annotations

An anomaly of the circulating level of luteinizing hormone (LH).

Genes in whose patients this phenotype was looked for and not seen (8):
- CBX2 (chromobox 2): 46,XY sex reversal 5 (OMIM:613080, 0/1)
- FKBP6 (FKBP prolyl isomerase family member 6 (inactive)): spermatogenic failure 77 (OMIM:620103, 0/6)
- ARMC12 (armadillo repeat containing 12): spermatogenic failure 90 (OMIM:620744, 0/3)
- ZMYND15 (zinc finger MYND-type containing 15): spermatogenic failure 14 (OMIM:615842, 0/3)
- ATG4D (autophagy related 4D cysteine peptidase): spermatogenic failure 101 (OMIM:621269, 0/4)
- MSH4 : spermatogenic failure 2 (OMIM:108420, 0/1)
- SYCE1 (synaptonemal complex central element protein 1): spermatogenic failure 15 (OMIM:616950, 0/4)
- TAF4B (TATA-box binding protein associated factor 4b): spermatogenic failure 13 (OMIM:615841, 0/4)

Further genes annotated to more specific terms (79):
AKT1, ANOS1, AR, BAP1, BMPR1B, C14orf39, CLPP, CYB5A, CYP11A1, CYP17A1, DAP3, DHX37, DIAPH2, DMXL2, ESR2, FANCM, FEZF1, FGD1, FIGLA, FOXL2, FSHB, GATA4, GCNA, GDF9, GLI2,
HESX1, HFM1, HROB, KISS1, KISS1R, LGR4, LHB, LHX3, LHX4, MANF, MAP3K1, MCM8, MGA, MRPS22, MSH4, NF2, NHLH2, NR0B1, NR5A1, NSMCE2, OTX2, PDGFB, PIK3CA, PNPLA6, POR,
POU1F1, PPP2R3C, PRDM13, PROP1, PSMC3IP, RBBP7, RBSN, ROBO1, SEMA3A, SMARCB1, SMARCE1, SMO, SOHLH1, SOX9, SPIDR, SRY, STAG3, SUFU, SYCP2L, TAC3, TERT, TRAF7, VAMP7, WT1, WWOX,
XRCC2, ZFPM2, ZRSR2, ZSWIM7

Identifier: HP:0030345
Synonyms: Abnormal circulating luteinizing hormone level; Abnormal luteinizing hormone level; Increased circulating lutropin
Parent terms: is a Abnormal circulating gonadotropin concentration
Child terms with annotated genes: Elevated circulating luteinizing hormone level (47); Decreased circulating luteinizing hormone level (34)
